Organism: Drosophila melanogaster
Source: Alliance of Genome Resources curated wild-type expression

Genes expressed here (1):
- Or49a (Odorant receptor 49a): (larval stage, in situ reporter) PMID:19502424

Structure: larval olfactory receptor neuron Or49a
Larval olfactory receptor neuron (ORN) that expresses Or49a and outputs to larval uniglomerular projection neuron 49a in glomerulus 49a.
Identifier: FBbt:00100431
Synonyms: larval odorant receptor neuron Or49a; larval olfactory sensory neuron Or49a; larval ORN Or49a; larval OSN Or49a; ORN (Or49a); OSN (Or49a)
Parent terms: is a olfactory receptor neuron of dorsal organ
